Gene set: Human bocavirus WLL-1 VP1 (gene: VP1)
Species: Homo sapiens
Database: Enrichr library Virus-Host PPI P-HIPSTer 2020
Set type: human proteins that interact, or are predicted to interact, with a virus or viral protein
Resource: http://phipster.org/

Genes (17):
AP2A1, ARHGEF4, ATM, BRCA1, CTNNB1, GRB2, NPM1, SFN, SRC, STAT1, STAT3, YWHAB, YWHAE, YWHAG, YWHAH, YWHAQ, YWHAZ
